GO term: P-type sodium:potassium-exchanging transporter activity
Species: Drosophila melanogaster
Database: Gene Ontology annotations
Description: Enables the transfer of a solute or solutes from one side of a membrane to the other according to the reaction: ATP + H2O + Na+(in) + K+(out) = ADP + phosphate + Na+(out) + K+(in).
Identifier: GO:0005391
Synonyms: P-type sodium:potassium-exchanging ATPase activity; sodium/potassium-exchanging ATPase activity; sodium/potassium-transporting ATPase activity; sodium:potassium exchanging ATPase activity; sodium:potassium-exchanging ATPase activity
Parent terms: is a P-type sodium transporter activity; is a P-type potassium transmembrane transporter activity
Aspect: molecular function
Evidence codes: IDA direct assay; IEA electronic annotation; IMP mutant phenotype; ISS sequence or structural similarity

Genes annotated directly (2):
- Atpalpha (Na pump alpha subunit): enables, IMP PMID:8110464; IDA PMID:9648860; IMP PMID:9680312; IEA; 1 more
- JYalpha (JYalpha): enables, ISS
